Organism: Macaca mulatta
Source: Gene Ontology annotations
Aspect: molecular function
Evidence codes: IEA electronic annotation

Genes annotated directly (1):
- ABCC3 (ATP binding cassette subfamily C member 3): enables, IEA

Further genes annotated to more specific terms (10):
- ABCC4 (ATP binding cassette subfamily C member 4)
- SLC22A1 (solute carrier family 22 member 1)
- SLC22A2 (solute carrier family 22 member 2)
- SLC22A6 (solute carrier family 22 member 6)
- SLC22A7 (solute carrier family 22 member 7)
- SLC22A8 (solute carrier family 22 member 8)
- SLCO2A1 (solute carrier organic anion transporter family member 2A1)
- SLCO2B1 (solute carrier organic anion transporter family member 2B1)
- SLCO3A1 (solute carrier organic anion transporter family member 3A1)
- SLCO4A1 (solute carrier organic anion transporter family member 4A1)

GO term: icosanoid transmembrane transporter activity
Enables the transfer of icosanoids from one side of a membrane to the other.
Identifier: GO:0071714
Synonyms: eicosanoid transmembrane transporter activity
Parent terms: is a lipid transmembrane transporter activity
Child terms with annotated genes: prostaglandin transmembrane transporter activity (10)
